cornea (part 2 of 3)
Sus scrofa, TISSUES (Jensen lab), experiments channel; confidence from 1 to 5

The transparent part of the coat of the eyeball that covers the iris and pupil and admits light to the interior.

Identifier: BTO:0000286
Parent terms: part of eye
Aspect: BrendaTissueOBO

Genes annotated directly: confidence 0, Array, continued:
SSU72, ST6GAL1, ST6GAL2, ST6GALNAC2, ST6GALNAC4, ST6GALNAC5, ST6GALNAC6, ST8SIA1, ST8SIA2, STAB1, STAC2, STAMBP, STAMBPL1, STARD10, STBD1, STC2, STEAP3, STIM2, STIP1, STK10, STK17A, STK17B, STK26, STK32C, STK33,
STMN2, STOML2, STRA8, STRIP1, STS-2, STX11, STX12, STX18, STX1A, STX3, STXBP6, SUGCT, SUGT1, SUMF1, SUMF2, SUMO3, SUSD1, SUSD3, SUSD4, SUV39H1, SVOP, SYCE2, SYDE2, SYMPK, SYN1,
SYNC, SYNDIG1, SYNDIG1L, SYNGR3, SYNJ1, SYNM, SYNPR, SYT17, SYTL5, TAB1, TACC2, TACC3, TACO1, TACR3, TAF10, TAF11, TAF12, TAF13, TAF1A, TAF1B, TAF1C, TAF3, TAF4B, TAF6L, TAF8,
TAMALIN, TAPT1, TARBP2, TARS1, TASOR2, TATDN1, TATDN3, TBC1D1, TBC1D12, TBC1D14, TBC1D15, TBC1D16, TBC1D17, TBC1D22B, TBC1D2B, TBC1D31, TBC1D32, TBC1D7, TBCCD1, TBCE, TBPL1, TBX15, TBX19, TBX3, TBX4,
TBX5, TBXAS1, TCAP, TCEAL1, TCEAL4, TCEAL8, TCERG1, TCF15, TCF21, TCF23, TCF7L1, TCFL5, TCHHL1, TCHP, TCP11L2, TCTN2, TCTN3, TDP2, TDRD1, TDRD12, TDRD9, TDRKH, TEC, TELO2, TENM2,
TENT4A, TENT5B, TESK2, TEX10, TEX14, TEX44, TEX9, TFCP2L1, TFF2, TFPT, TFR2, TGDS, TGFA, TGFB1, TGFB3, TGM3, TGS1, THAP12, THAP3, THAP4, THAP5, THAP6, THAP7, THAP9, THBD,
THEMIS2, THG1L, THNSL2, THOC6, THSD1, THTPA, THUMPD2, THUMPD3, THYN1, TIMM10B, TIMM21, TIMM22, TIMM29, TIMM8B, TINF2, TIPE3, TIPIN, TJAP1, TKTL2, TLCD1, TLCD3B, TLE1, TLE2, TLE3, TLK2,
TLL2, TLN2, TLNRD1, TLR8, TLR9, TM4SF18, TMC4, TMCC2, TMED5, TMEM100, TMEM101, TMEM102, TMEM107, TMEM108, TMEM109, TMEM116, TMEM120B, TMEM129, TMEM132B, TMEM132C, TMEM139, TMEM140, TMEM144, TMEM145, TMEM150C,
TMEM151A, TMEM151B, TMEM158, TMEM168, TMEM170B, TMEM176A, TMEM177, TMEM178A, TMEM178B, TMEM183A, TMEM198, TMEM200A, TMEM201, TMEM204, TMEM212, TMEM213, TMEM230, TMEM234, TMEM237, TMEM239, TMEM243, TMEM25, TMEM255B, TMEM26, TMEM266,
TMEM270, TMEM35A, TMEM39A, TMEM42, TMEM44, TMEM45B, TMEM51, TMEM52, TMEM62, TMEM63A, TMEM63C, TMEM8B, TMLHE, TMOD2, TMPRSS11F, TMUB2, TNFRSF17, TNFRSF19, TNFRSF4, TNFSF13, TNIP1, TNK2, TNMD, TNN, TNNI1,
TNNT2, TNPO2, TNS2, TNS4, TNXB, TOE1, TOMM20L, TOMM40, TOP3B, TOPORS, TOR1AIP2, TOR2A, TOR4A, TP53, TP53I13, TPMT, TPRG1L, TPT1, TPX2, TRABD, TRAF2, TRAF3, TRAF7, TRAFD1, TRAIP,
TRAPPC11, TRAPPC12, TRAPPC13, TRAPPC14, TRDN, TREM1, TREX2, TRIB3, TRIM13, TRIM14, TRIM15, TRIM21, TRIM24, TRIM27, TRIM3, TRIM32, TRIM35, TRIM4, TRIM41, TRIM65, TRIM68, TRIM7, TRIM72, TRIO, TRMT10B,
TRMT13, TRMT2B, TRMT9B, TRNAU1AP, TRPV5, TRUB2, TSC2, TSFM, TSPAN13, TSPAN2, TSPAN33, TSPAN5, TSPAN6, TSPO2, TSR2, TSR3, TST, TSTD2, TSTD3, TTBK2, TTC23, TTC24, TTC29, TTC38, TTC4,
TTC5, TTC7A, TTC8, TTC9B, TTF2, TTI2, TTLL4, TTLL7, TUBA8, TUBB1, TUBGCP3, TUBGCP4, TUBGCP5, TUBGCP6, TUFM, TULP3, TUSC1, TXNDC17, TXNRD3, TYRO3, UBA5, UBASH3B, UBD, UBE2B, UBE2G2,
UBE2J2, UBE2O, UBE2QL1, UBE2V1, UBE3A, UBN1, UBOX5, UBQLN4, UBR3, UBR7, UBTD1, UBXN2A, UBXN8, UCK1, UCP3, UFM1, UFSP2, UGGT2, UGT1A6, ULK2, UNC13B, UNC13D, UNC45A, UNC5D, UNCX,
UNG, UNKL, UPB1, UPF2, UPK2, UPP1, UPTI, URB2, URGCP, URM1, UROD, USB1, USH1G, USP1, USP11, USP13, USP19, USP21, USP28, USP35, USP36, USP5, UTF1, UTP11, UTP14A,
UTP18, UTP20, UTP25, UTP3, UTP4, UTP6, UTS2, UXT, VAMP1, VANGL2, VARS2, VAV2, VAV3, VDR, VENTX, VIL1, VILL, VIPAS39, VIPR1, VIPR2, VLDLR, VMA22, VPS11, VPS13A, VPS16,
VPS18, VPS26C, VPS33A, VPS37D, VPS54, VPS8, VRK1, VRK3, VSTM2A, VSTM2B, VSX2, VTI1B, VWA1, VWA2, VWA5A, VWF, VXN, WAP, WASF3, WBP2, WDCP, WDHD1, WDR11, WDR12, WDR27,
WDR3, WDR37, WDR43, WDR45, WDR46, WDR54, WDR6, WDR62, WDR75, WDR76, WDR77, WDR87, WDR90, WDR91, WFDC3, WFDC5, WHAMM, WHRN, WIPF3, WIPI1, WNT1, WNT2, WNT5A, WNT5B, WNT9B,
WRAP53, WRAP73, WRNIP1, WWC2, XIRP2, XKR4, XPA, XPO4, XRCC1, XRCC3, XRCC6, XRRA1, XYLB, XYLT2, YBX2, YDJC, YIF1B, YKT6, YLPM1, YOD1, ZAN, ZBTB1, ZBTB18, ZBTB2, ZBTB24,
ZBTB26, ZBTB33, ZBTB35, ZBTB37, ZBTB48, ZBTB7B, ZBTB8A, ZBTB8B, ZC2HC1A, ZC3H12D, ZC3H3, ZC3H4, ZC3HC1, ZCCHC4, ZDHHC1, ZDHHC14, ZDHHC15, ZDHHC18, ZDHHC23, ZDHHC8, ZFAND2A, ZFP1, ZFP30, ZFP92, ZFPM2,
ZFTRAF1, ZFYVE19, ZFYVE27, ZIC2, ZIC5, ZKSCAN4, ZMAT1, ZMAT3, ZMAT5, ZNF143, ZNF146, ZNF174, ZNF182, ZNF202, ZNF205, ZNF213, ZNF23, ZNF235, ZNF25, ZNF250, ZNF26, ZNF268, ZNF274, ZNF276, ZNF277,
ZNF281, ZNF283, ZNF287, ZNF335, ZNF34, ZNF35, ZNF365, ZNF395, ZNF410, ZNF428, ZNF438, ZNF449, ZNF451, ZNF467, ZNF48, ZNF512, ZNF514, ZNF518A, ZNF541, ZNF572, ZNF582, ZNF583, ZNF613, ZNF622, ZNF629,
ZNF641, ZNF648, ZNF655, ZNF662, ZNF671, ZNF674, ZNF684, ZNF687, ZNF697, ZNF7, ZNF711, ZNF740, ZNF76, ZNF770, ZNF777, ZNF787, ZNF789, ZNF79, ZNF792, ZNF81, ZNF830, ZNF831, ZNF839, ZNG1, ZPR1,
ZRANB3, ZSCAN12, ZSCAN20, ZSCAN26, ZSCAN31, ZSWIM5, ZSWIM8, ZSWIM9, ZW10, ZWILCH

Genes annotated directly: confidence 1, Array (4392):
CLSTN2, CAPN3, DPCD, PRRT1, ATRX, ERGIC1, RPE65, MYO7A, SLA-DQA, FKBP1B, DKK2, WWOX, PRORP, EMSY, NUP35, PARP3, GPBP1L1, PPP6R3, ARMCX2, PARP11, VAMP7, DAGLA, LGALS7, RAD21, NOL11,
TPRA1, VWA5B2, PGD, RBPJ, TRPM7, ZNF207, NECAP2, XPC, RPL24, SPRED2, IFNGR1, NDUFB5, INTS9, PALM2AKAP2, CCDC93, GANC, MED7, DNAJA4, EFNB2, RABGEF1, WFDC2, C1orf131, LOC100153598, TESK1, XPNPEP1,
PIP4K2A, SOCS7, VMA12, TYROBP, PREP, TXNDC5, WDR13, LACC1, SH3BP5L, SLC19A2, RBM6, ABHD5, SLC25A1, SNRPA, F1RJS7_PIG, SYNE2, CUL7, CLIP2, NBEAL1, ANGPTL2, KCNQ5, TMEM192, ssc-miR-769-3p, MDM2, STYX,
TMEM63B, RPS8, RNF170, PSMD7, REV3L, DEGS2, SNX17, SGPP1, KDM6A, CTBP2, HNF4A, ARHGAP21, OTX1, PARVA, PCDH17, KIAA1549, GRHL3, TBC1D22A, TTC9C, KLHL2, VSIR, PEX5, TBX20, SMARCA2, PTGFRN,
MAML3, C8orf37, FKBP4, RRAS, PITPNA, DDX50, MPPE1, FARSB, XPO5, HCCS, DCTN1, NEMF, SOX17, SLC43A2, NGEF, NREP, STX5, RYBP, ACP5, TTC3, LDB2, NAALADL2, ROCK1, GNAI1, BNC2,
WNK2, SUCLG2, HDGF, SEC61A1, IGFBP6, RAB13, FUOM, OGFOD3, KHDC4, SMPD4, VPS13D, CHIC1, ATRN, DNAJC16, ADGRL1, U2SURP, ETV3, COQ4, XPO1, TIAM1, ACSF2, CPD, UQCRFS1, MTA3, MAB21L1,
KIF21B, PDS5B, FGD3, DDAH1, HIRA, SLC5A8, ARMH3, DHRS4, SH3KBP1, PDE6D, AKAP9, GYPC, TBCB, ATP5MF, DOK5, MAN1A1, BABAM1, CARMIL1, HSF4, SPCS3, GMDS, HADHB, DOCK7, CPXM1, RNLS,
AHNAK2, TFB1M, NTN1, C5orf15, HR, PAK1, ARGLU1, F1RHI4_PIG, STK38, KLHL14, LAMB1, SNRK, ABHD12, LIM2, NUBP1, PHETA1, DIXDC1, A0A5G2QKY7_PIG, ANKFY1, CTTNBP2, MAPK14, SCO1, SLA2, BMP2K, NECTIN1,
PGAM5, MESD, DCP1A, PATZ1, AUP1, TANC1, MSI2, PPP2R5A, KCTD10, BTRC, NRDC, SRC, MAMLD1, IL36R, PUS1, RET, DMXL2, PINX1, NUTF2, VMA21, PIGN, USP32, KHNYN, SLC7A9, CASP3,
PKIB, SET, CDA, UGP2, CDK20, RAPGEF2, ACVR1B, PHB2, CYBB, DYNC1I1, SIPA1L1, ENOSF1, SFXN5, THY1, PPIG, MLXIP, FMR1, CERS5, ZBTB41, WNK3, VTA1, CSGALNACT2, SMAP1, SRXN1, ARID5B,
ATP5PB, RC3H1, MON2, ENTPD5, CTNNA2, ESYT2, HSPA12A, NECTIN3, SLC25A26, ZNF800, FBXO8, SCN8A, RENBP, PGM2, WFIKKN2, YIPF2, GM2A, CLK2, MYO5A, DES, RPS7, CHST2, MAP1LC3A, CPOX, ADD1,
CPE, PCNA, C20orf194, ALDH3A2, LRRN2, GTF2E2, RPL27A, CLDN3, RBP1, FNBP1L, SRSF9, ITGA6, MESP2, CCDC127, SNX18, TMTC2, WDR26, CORO6, PRKAG1, WIPF1, SLC36A1, TSN, FZD6, MIR130B, FURIN,
TES, CFI, FOXI2, PSMF1, SDF2, TMEM67, ATP5MK, UBE2D4, BMP7, TSPAN1, MSL2, ABHD6, PIAS3, SGCD, TXNL1, TMEM176B, USP12, PANK2, UBE2J1, EDF1, ZC3H7A, SYPL1, LATS1, HEXD, MXD4,
HAX1, ADSL, PARK7, UQCR10, ELOA, ESS2, CDK16, HAND2, HMG20A, PEPD, UBE2W, ARL8B, MAML2, FBP1, SMAD2, CA5B, RHOBTB1, LAMB2, TP53BP2, SNW1, TAGLN, A0A5G2QZ01_PIG, ID1, SEPTIN3, PRPF40A,
SEC23A, MBD6, DDX1, ANO6, KDM5A, KIF21A, TP53INP1, WDR86, TCTN1, GAL3ST1, NICOL1, INTS3, FOXE3, STIL, ATP11C, CWC25, PXMP4, HSD17B2, ARPC4, WSB1, PLEKHA2, LSM6, COL22A1, NDFIP2, S1PR3,
ZCCHC14, TMEM184B, PPP2R5C, PHF2, PKP1, DNMT3B, RPF2, LGALS1, ELP2, ZDHHC6, ANOS1-2, P2RX2, PDCD11, ARPIN, TMC7, TMEM131, HINT1, RNF7, SRP68, OSMR, LIMCH1, SLC30A1, MED1, STX7, OGDH,
SPTLC1, FCHSD2, XRN1, PODXL, MST1R, CHIC2, MIR133B, LOXL1, SESTD1, MFSD6, USP30, PDE1A, PEG3, SMAD6, IPO13, FAM53B, HEXIM1, TAF15, LSR, BBC3, HIBADH, MCOLN2, LUC7L3, ACER3, RAP1GAP,
GGA2, VAMP2, LDLRAP1, ANAPC5, MON1A, EEF1AKMT3, PIH1D1, SH3D19, TRIM47, BTBD9, MED9, ZFC3H1, GBA2, GPR107, HEPACAM2, NGLY1, PPP4R3A, SLA-DMA, ANAPC4, TENM1, REXO2, NABP2, LOC100524873, MARCKS, HYOU1,
TADA3, CNTN4, TCEA1, DNM3, TBC1D9, KDM3A, ZNF507, AKIRIN1, SCEL, TTLL5, GART, MAP1B, SLC39A1, UBXN7, MLLT10, KRT15, PRSS36, LOC102165849, ARRDC4, ARPC3, TAPBPL, KDM1A, TCAF1, ICA1L, ARPC5L,
RBMS2, PTGES, AZI2, PLCE1, RNF19A, ANAPC2, STK3, I3L9Z6_PIG, FKBP15, PLPPR5, PACSIN1, AP1B1, CAPZA1, UCHL1, MIR105-1, RPP21, CDK13, UBFD1, HHIP, RHOH, POLD3, KCNG4, USP10, KDR, ZZZ3,
ZNF142, GSTM3, ATP5MC3, TTC22, MYO6, KPNA3, XKR6, ANTKMT, TSPAN14, KIF2A, TMEM175, SPOCK3, DNAJB3, BAZ1B, RNF2, ST3GAL5, NIPSNAP3A, NIT1, MKKS, KCNE5, SMPDL3B, RPL21, FOXP4, PRDX3, SCAF11,
ANKRD13A, SLC25A13, PGM3, ERBB4, SSR3, EEF1D, MTARC1, CDC14A, RAB27A, GPRC5B, ZMYM3, KAT8, KAT6A, DBP, LOC110257159, FBXW4, HSPA13, COPS7A, HECA, NEDD1, AIG1, PRKAR2B, TFIP11, ZKSCAN8, SYNE1,
ITPRIP, FAT2, RAB9A, RAP1GAP2, BAG5, OAF, ZBTB11, HNRNPA2B1, VPS35, VGLL4, TFEC, SDC1, HTRA3, USP37, GAN, NCS1, C1QTNF2, ENSA, CAPN7, H2AC12, ITGB5, GFPT1, KLHL9, PCNX1, SP110,
TRPC1, PRRG1, AHCY, CCDC141, SNX3, TMEM54, DMKN, LHFPL4, ABCA7, ZNF384, FAM171B, DOCK5, BOLA3, PKDCC, GALNT3, DCAF6, MED27, LOC100512195, RCC2, SH3BGRL, SARS1, UBE3C, SBNO2, DHRS3, F5,
WSB2, PPP1R10, BOD1, DNAJC1, LOC100155572, DDX28, N4BP1, UGGT1, SUN1, RHOA, TMEM131L, SPINT2, PNPLA2, RPE, SLC25A25, ILKAP, ANO10, YBX1, GRSF1, ASH2L, UBE2Z, TRIM66, KCNIP2, COPZ1, OSCAR,
FAM199X, SDF4, ssc-miR-30a-5p, KCTD3, ZNRF3, ANAPC13, LARP4, DR1, AGL, LRP2, NCOA4, IRAK3, TRIM33, TRMT6, CEP192, NOM1, PPP1R15B, FIBIN, MKRN1, TP23, ASAH1, SLC35B4, CHST3, NIF3L1, GID8,
INPP5A, SMARCC2, GAP43, USP6NL, ANAPC15, KCNN3, FOXJ3, TXNRD2, POLR1D, HSD17B10, KIF1B, MAP3K21, CLCA4, GPR143, SEC24B, ZBTB38, CAVIN2, ABCE1, PIK3IP1, EFHD1, VAMP3, WRN, ZIC3, C14H12orf43, ACAT1,
DENND4A, CYB5R3, TDRD3, MAFF, CDAN1, CNNM2, AP2M1, KLHDC2, MDM4, IMMT, NCK1, POLR2M, TAP1, ARL1, COG6, ERLIN2, CHST10, PLCB1, RMND5A, TXNDC12, ANKRD22, VPS13B, SKIC8, SLC19A1, GATAD2B,
CACNA2D1, SPPL3, SCUBE3, ABCC9, PIGC, USP34, CFLAR, BROX, UNC80, SLC26A1, CENATAC, KLHL18, LAMC3, RRP15, TRAF1, TTC31, VAMP4, FOS, BLOC1S2, EFL1, WBP1L, ZNF185, ssc-miR-455-3p, KMO, IKBIP,
SEC61B, INPP5K, LOC110257935, MAPK4, POLR3A, POLH, MIGA1, FAXDC2, FOXP3, EHHADH, TP53RK, TVP23C, RAB3GAP1, MTFR1, TET3, WDR20, TNFRSF1A, MAP3K2, RGS16, MTMR7, SLC49A3, CCDC71L, SYT11, PPWD1, GRIA3,
BLNK, NDUFB6, STAG1, INTS14, FAM8A1, CNOT4, WIPI2, CSF2RB, FAXC, NEBL, LANCL2, ABHD4, GGA1, ASIC1, SNX5, MEGF6, RTL6, DDX18, RPL39, RFC2, OPTN, SLCO5A1, SF3A3, PRRT3, TPBG,
RPS6KA3, GLT8D1, ORMDL3, SYAP1, CLDN8, NDUFAB1, GPS2, CDH22, CCT2, JAG1, MROH1, LRRFIP1, SULF2, PDPN, ANKRD13C, CTSA, ACTR8, ARHGAP17, NQO2, SGCA, LOC110258323, ACSL4, SAMD8, RCOR3, SH3RF1,
A0A5G2QK97_PIG, GPC1, SDK1, UXS1, PCLO, TMEM263, EIF4EBP1, LRRIQ4, DESI1, CUX2, C18orf25, HSD17B4, SEPTIN5, ZNF148, FAM135A, SEMA4D, VPS4A, ZFP64, PGLYRP1, EIF3J, A0A287AW63_PIG, ST3GAL2, TPD52, PYURF, RBM38,
ALDH2, DCP1B, CASZ1, MCUR1, GLDC, CTSZ, ENPP5, NPEPL1, MIR23B, ASAP1, RASSF2, SEC23B, LSM14A, HS6ST3, TOMM7, B3GALNT2, F8A1, VTI1A, MBOAT2, PIGU, ENHO, GUCA2B, PNP, FGF10, LOC100525318,
CNTF, RIC3, TMBIM1, PANK3, MID1, HELZ, PIP4K2B, SCAF8, PSMD3, LRIG2, HNRNPC, SYNPO2L, MSL1, CYP2D6, WASHC4, ABCA4, IFT43, CYB561, BTBD1, RPS27, TTC33, PAFAH1B2, NHERF2, SNAP23, ARHGEF3,
SOD2, TTI1, SULF1, FERMT1, FITM2, BEX3, HEATR5A, RAB6A, NEK7, NDUFA8, LOC100514909, SPOCK1, FYTTD1, HES7, PES1, GOLGA3, APPL2, DHX15, CELF2, MBOAT7, LRCH4, LOC100523244, ELP3, SOCS6, VCF1,
SFMBT2, CSNK1G1, POGK, RPS27A, EPHB3, GALNT11, AMIGO1, ATG5, AMMECR1, YPEL1, UBL7, IKZF4, PSME1, AHR, COG1, RCAN1, RFLNB, MPDZ, SH3GLB1, THAP11, MRC2, TRAPPC4, TGM2, CREBRF, MYD88,
MAP3K3, FXYD7, PAXBP1, CFAP97, PRR13, AK4, DGKD, NDEL1, TRA2A, TAL1, SMIM11, NDUFB4, MICU1, BAZ2A, F1S1H9_PIG, TMX3, QRICH1, METTL3, SLC2A8, BNIP2, HSPB6, ST7L, INTS12, USP4, RFX7,
DENND2D, TMED4, AAR2, NAP1L1, PDE8A, METTL16, BDP1, PPP1R13L, ACACA, PTGES2, AGO4, ARFIP1, RBM8A, JCAD, ITGBL1, ZFYVE9, CNDP1, ZNF217, SEC24D, DENND4C, ATP2B4, CEP68, KCNN4, SMARCB1, HEBP1,
ACP2, GASK1A, TMPRSS11D, POF1B, GLIS2, PWWP3B, PEMT, SHANK1, GADD45B, HADHA, EML4, MACC1, TF-2, LAMTOR4, NUP153, TOP1, EXPH5, A0A287B5Q2_PIG, EXOSC4, UCP2, F1RF63_PIG, RNASE1, GPD1, LIPE, LAMP1,
ALDH6A1, DMTF1, JPT1, DSG3, DIMT1, CDCA7L, ATP6V0A2, SRCAP, STAM, COQ2, SMAD9, PDSS2, XIAP, CEP43, PRELID3B, KANSL1, GALK2, PSMD1, ARHGAP36, GORASP1, LPGAT1, CRBN, GRK3, ATG7, LIG3,
GPR155, XPNPEP3, COLGALT2, SUSD6, DOCK8, GPATCH2L, BCLAF3, ATL2, GRAMD1C, SLC52A3, PLXDC1, CHMP4B, AFF2, ANXA4, ISG15, HSPG2, USP45, ZC3HAV1, MINPP1, PSKH1, EPC1, PCLAF, C2, PRCP, UFL1,
PAK6, CDC26, PDPR, RPS2, ZDHHC2, RAB19, DYNLT3, CD86, MAPK10, NDUFS2, GP1BB, EIF1B, NHLRC2, RNF152, MTMR2, TMEM68, EXOC5, ABAT, LAMTOR1, SLC6A14, MUC4, CAP2, HAS1, ssc-miR-1249, SNRNP200,
SUN2, CLDN11, LIFR, AIFM1, NAA10, COL4A5, JAG2, MARF1, CNOT8, CALCOCO1, ATF2, TTYH2, METTL25, CRADD, TMTC4, IFFO2, PISD, TNFRSF11A, OPRK1, ADCYAP1R1, PKD2, FAM76A, TTC28, TFAM, TMEM165,
ATG2B, MRPL53, BCKDK, PRM1, COA4, RASL11B, CITED1, ARHGAP29, BRICD5, LMBR1, SMARCAL1, TMEM278, TOMM34, OMD, STAT5B, DAAM1, CTNS, KDM4A, EHMT2, AGA, ZBTB43, EPS15, RAB22A, BCAS4, IRAG1,
ATP9B, FBXO6, LARP4B, ROGDI, PARP16, DKC1, RSF1, TSTD1, FAM81A, HSF2BP, CNRIP1, AGAP1, GLUD1, KIF7, RFLNA, AMDHD2, HEXA, PDCL3, GFRA1, PARP1, TMEM40, ATOSA, CLEC3B, ADGRA3, ssc-miR-199b-5p,
NKAPD1, RETSAT, UNC45B, COG2, CCT8, UGCG, MTDH, MPP7, MAPKAPK3, SMOC1, NDUFS6, GAMT, TMCO1, K7GSB8_PIG, ZRANB2, NPC1, ZNF106, SLC6A15, VTN, MFSD8, MTMR1, DAAM2, ABCA5, ABTB3, TSNAX,
PHKA1, TDG, NLK, OPHN1, MME, EXD3, IPO8, CHD6, TARBP1, MMP16, PFKL, AASDH, FCHO2, RBBP7, RCSD1, WDR55, SLC2A5, CNTN1, PPIP5K1, RARG, RPP40, ASB6, CREBZF, MAD2L1BP, CLPTM1L,
UBALD2, DHX37, ASPN, MNAT1, ST3GAL4, RIGI, ING4, CASTOR1, CXXC1, MIR320, SPAG16, PACSIN2, SHISA5, OSBPL6, ALDH1A1, SLC10A3, CABLES1, PHETA2, SORCS2, CCNDBP1, RWDD4, ARMCX3, DHX35, PRRX1, PTPRZ1,
PRDM1, SP2, RBPMS2, IARS2, CYTH4, MALT1, FAM204A, GINM1, FBXW11, TAMM41, FASTKD4, BMP5, RPS6KC1, DNAJC8, TTLL1, SLC25A16, TG, USP40, RGS5, DGKQ, PKNOX2, CEP95, SNX30, PLEK2, ZNF326,
TEX264, EFR3A, SKIC2, SLC22A3, PIANP, NDUFS7, ANK1, SLC66A3, BLTP1, ACTG2, OSBPL1A, SEL1L3, LOC100510975, PRAP1, RHOBTB3, IGFBP2, RAI14, DYRK2, ERFE, PPP6C, ZC3H6, PIKFYVE, TGFBR1, RGMA, SEC11A,
GATA3, ELOB, ATF7, SYNE4, PCSK7, MIR1224, TRIM25, SAP30BP, HDDC3, PVALB, CIAPIN1, IFT88, F1SF13_PIG, METTL9, PLA2G7, CPEB3, SYTL2, LOC110255326, RELT, CNPPD1, RABAC1, PAF1, RBM26, WDFY3, IRAK2,
ZSCAN29, SFRP5, ABHD13, SEMA3C, GPRC5C, DENR, KDM7A, NIN, NBEAL2, GAS6, NAA35, TMEM41B, HDGFL3, APLP1, P4HA3, ZIC1, ATAD1, GRAMD2A, C1QA, EFTUD2, GYS1, DCHS1, DYNC2H1, TBC1D23, CERS6,
ASCC3, WNT16, FMN2, ZEB2, PIK3R1, RNF41, DPAGT1, PGP, NLRP12, XK, KIF1C, TULP4, HCFC2, DCAF17, GTPBP1, CIC, LMBRD1, PTGIS, AGTRAP, TSEN15, RTTN, RSL1D1, TNFRSF12A, IFI30, SH3PXD2A,
MRPL38, GRTP1, EMX2, UBE2A, FAM120C, SMARCA4, EIF3D, EDEM3, COX6B1, PDGFRA, LAMA1, PLEKHF1, LRP6, ARHGAP42, PLIN1, PI4KB, SLC16A6, MRPS15, KCTD2, LMF2, ELMO2, TRAP1, SETD3, AKT1S1, CTTNBP2NL,
GALNT2, KIF13B, TMEM268, RBM48, RCOR1, SENP5, DEF8, FNBP1, PHEX, LONRF3, FAM102A, HIGD2A, ALPK1, CNTLN, SNAP29, PARL, NUP50, ZMYM2, GALM, CCT5, LRCH3, SLC38A9, LOC110258620, GGACT, SP1,
SPATS2, SMG7, SYF2, PAFAH2, MIR7-2, COX5B, NAA38, LSAMP, ZMIZ2, XRCC5, PDCD5, SLA-DQB1, AKAP17B, VBP1, CCNK, ZNF689, UFD1, DHX16, TSPYL2, EBF3, ABCC10, MRPS6, NCAM1, ITSN1, SLC75A1,
MUC20, TBCK, SLC50A1, UNC50, RERG, HIC2, VEZT, EMC2, LOC100737113, VSIG4, CDCP1, NENF, PIGT, ASXL2, HCFC1R1, CMIP, SCAI, NAA60, ZFAND2B, CMTR1, TAOK3, ETS1, PWWP3A, MANBAL, CHMP3,
NAGA, PLEKHB2, WDR59, KDM2A, SPAG5, A0A5G2R6Z1_PIG, GNG10, TMEM41A, HOMER2, PUS10, NTRK3, LPIN3, LIMK2, MRPL3, ACVR1, CCDC97, DUSP11, SQOR, SMARCD1, TMEM229B, TIPRL, RNF103, OR13G1, MAZ, EIF4E,
PRCC, CEP41, RING1, SRP9, SAR1A, DET1, ZBTB6, CCDC43, GSPT1, CHMP2A, KYAT3, CLMN, RUFY2, OBSL1, BCL6, SF3B4, PITPNB, NUMA1, UBE2H, U2AF1L4, DNASE1L1, SOBP, EGLN3, CCNG2, MINDY1,
MRPL39, COL9A2, RAB35, CSRP2, GALNT1, SACM1L, PJA2, CUX1, ARPC1B, PALMD, EMC1, SMAD3, SLC39A9, STX2, I3LKY7_PIG, ZYX, COL3A1, POC1B, NPEPPS, RALGDS, DROSHA, ATP13A3, FLT1, GDAP2, XRN2,
APPBP2, EIF3E, TMEM185A, BACH2, NDUFS1, TLR2, NRBP1, SUCLA2, CEBPD, LOC100622780, ZKSCAN1, AVEN, ITGB2, EPB41, SH3YL1, PIP4K2C, LSM3, TRADD, CWF19L1, RNF224, MIR935, PARG, COL11A2, C6orf89, SLC66A1,
TAF4, CCNH, SZRD1, GOLGA1, STT3B, FIGN, LRIG1, ARNT, ENTPD6, FGD1, TBC1D10A, SOCS3, FHL3, FGFR1OP2, PERM1, KCTD9, LOC102164547, AFDN, GPR37, FXR1, REPS2, USP3, CDK8, DIPK1B, NHS,
ACVR2A, MACROH2A2, RLIM, BAIAP2, LSG1, PGRMC1, IFIT5, SLC5A9, USP38, ECE1, CLEC16A, VCPIP1, MCU, ARHGEF6, COMMD4, RUVBL1, CHPT1, BCL2L11, GATM, TOX4, ATP2B1, TNFRSF18, RAB15, TFE3, ZBTB39,
F1RIK6_PIG, MDK, ACADL, PHLPP1, ADGRF1, PJA1, ABHD3, ATXN7L3, MPZL3, PCDH1, PTPN3, GRAMD1A, FUS, HEBP2, SLC25A27, PDZD8, ZCCHC24, ADH5, TNS1, GOLGA4, MAPK6, SYT12, SEC63, POU6F2, CBX4,
PHC3, SUPT20H, MTFR1L, GATC, PSMB7, GPD2, ZBP1, LOC100524431, MPHOSPH9, MANF, DNAJA1, KDELR3, ANP32A, IMP4, WFDC1, RECK, TERF1, TIPARP, CCDC60, ZNF511, ANKIB1, PIGA, SUPV3L1, SORCS1, NDUFB9,
TSC22D2, RIDA, KCNC3, MTHFD1, DHX32, ANGPTL1, C1QTNF1, MTHFD2L, GPR176, TOR3A, PREX1, HELLS, COG5, MIR27A, GPX2, LSM1, NPW, SUPT4H1, PLEKHM3, NHEJ1, AHI1, IL17RA, MLANA, PLPPR4, DLG2,
ZNF536, MBD2, ABRAXAS2, SSH3, USF1, RTF1, STRBP, ACTL6A, CCT6A, BSDC1, VPS72, EDC4, PSMD11, EPS8, ZNF329, EP300, NPR1, FBLN5, ATG13, TNC, PLEKHG2, KIZ, NR1D2, SH3PXD2B, EMC10,
DMPK, ST13, CTDNEP1, PLPBP, ATE1, HUS1, NPC2, TMA7, CTF1, PCDH19, BICDL1, ITPR2, LPAR1, HIGD1A, ESRP1, TANGO2, PTPRA, EYA2, BCR, TUBB4A, RBM22, APBB2, UBALD1, SLC8A2, SLC25A12,
CEBPG, GLYCTK, NDUFB2, RBFOX2, EPHA2, EIF4A3, DCTD, WTAP, CRISPLD2, TNRC18, GRK5, ORAI2, FBXW5, TRIAP1, COX15, UGDH, IGFBP4, NR1H2, DDHD1, SLC30A3, LRRC40, FBLN2, PDP1, CUL2, FMNL2,
COPS8, PIP4P2, MMP14, SPNS1, ITPKC, CD63, IFT172, ADPGK, CD59, VHL, PABPC1L, SEPTIN11, RAP2C, MRPL18, THOC7, OGT, CLIC4, WBP11, CYGB, PTCH1, NNT, UBE3B, MPLKIP, PTN, NUS1,
MTSS1, ABCB9, APMAP, DNMBP, GTF2A1, PCBD1, POLDIP3, NUP210, EPDR1, RALY, STC1, SRSF7, PANK4, LPIN1, ZNF398, TLR5, MIR210, ATL3, JMJD8, PITPNM2, CRB2, TC2N, TTC7B, IL1R1, CLMB,
LRR1, PLEKHA1, STK40, OFD1, EMG1, MTREX, SNRPG, TNPO1, PTEN, MORN4, ZC3H12C, SETD2, CEP164, TMTC3, ITGB1BP1, WNK1, ACSL1, EFR3B, RAMP2, PRKD1, ACSL3, PSMA3, CTDSPL, CD276, C7orf25,
ARMC9, GPX8, ZRANB1, CNTFR, AREL1, LMNA, MRPL20, MOB4, CYTL1, CAB39, ZGPAT, RPL32, NUCB1, THSD7A, SLC25A4, OTULINL, PIP5KL1, SEPTIN2, RWDD2A, PHKA2, NFX1, WDR31, SP4, IREB2, UCHL5,
IRF6, WASL, UBR1, PYGO1, ST3GAL3, CTIF, DCAF8, TGFBRAP1, SEMA5B, PIGV, CDKN1B, PSMD6, F1S0K0_PIG, RBBP5, DACT1, C12orf49, CRISPLD1, STOM, CYTH1, ATP2A3, BRK1, MTO1, EXTL3, STAG2, TEAD4,
GNAZ, FZD10, PARD6G, CYTH2, ATG9A, POU6F1, FA2H, TJP2, ANKRD52, ZNF292, POLR2G, DSE, TBC1D30, P2RX5, AQP3, PHB1, FBH1, SGMS1, WBP1, ZBTB7A, ICMT, ERBB2, SERPINB1, MAP4K3, RABEP1,
ARRB2, UBXN2B, MGLL, SSR1, DENND6A, SLC35E3, PPIE, CTPS2, ADCY6, SCAPER, ISG12(A), TMBIM4, ARPC5, NAXE, SH3BP2, PCSK5, SLC60A1, NSUN2, ELN, BAG2, CDKN1A, CAB39L, FIS1, POPDC3, NID2,
BNC1, THRA, SNAI2, ITIH5, BLOC1S1, THRB, CHUK, SEC61A2, TRAM1, ARFGEF1, COPB2, SPOCK2, NPAS2, C8orf82, CHD4, KCNMB1, NOX4, MAPKBP1, BPNT2, KLF12, JARID2, ELOVL1, CDK7, LRATD1, ASB1,
AKAP10, NANOS1, KDM5B, MIR326, ANTXR2, IRAK4, HAMP, REPS1, VPS4B, YIPF1, ATP5MG, KLHL22, INPP4A, CCDC149, DLGAP2, ARF5, DNAJC27, CPPED1, COG7, CEP350, KIAA1671, BRD10, PSIP1, STAT2, ALPL,
DICER1, CDC7, CSTF2T, FCN2, MRPS24, NSF, PAFAH1B1, CYB5A, NFKBIZ, TMEM203, SLC35A5, SMTN, NIFK, STRADA, STRIP2, RFK, CINP, ZNF280B, FXR2, CENPM, UBTF, RMDN1, MYNN, UBTD2, UNK,
MFSD11, NRROS, LRRC45, TRARG1, MAN2A2, CYSRT1, PCCB, ARID1A, MTR, A0A5G2QED1_PIG, TMEM87A, SIK3, IL17D, COX7C, TXNDC11, MAVS, MYH1, MX1, F1RXG7_PIG, SLC37A4, GUCY1B1, CDKN2B, GSR, RPRD1B, PABPN1L,
NEMP2, NAA25, ZNF280C, RANGAP1, SLC1A5, GHRHR, TRIM23, TANC2, FKBP5, USP15, BRD4, PLEKHM2, SPO11, DCUN1D5, TM7SF3, MIR192, SECISBP2L, RPS23, GBE1, MAP2, TMEM214, LAS1L, TADA2B, PLXNC1, SPRED1,
C2orf76, RBCK1, LOC100519473, SNORC, LEPROT, IP6K1, CAVIN3, TNFSF12, NTN5, RELL1, SERTAD3, KAT6B, MAN1A2, SMAP2, SNX14, SAP130, CCNL2, PDCD4, KCTD1, NXT2, KALRN, CD302, TXLNG, PTPRG, C5orf24,
MPZL2, ITGB4, NME7, EPG5, CDK6, PLEKHG3, NFASC, COX7A2, AP3M2, KRT10, CCRL2, EBAG9, TRDMT1, TOP2A, KSR1, RIN3, FBXL19, PITX2, EIF5B, TSC1, AFTPH, CYP2A19, LHB-2, ZER1, FBXO33,
RNPEPL1, HM13, GRB2, KTN1, SLC41A3, MAP3K7, TMED8, STRN4, NCEH1, POMT2, PAFAH1B3, TM2D3, SH3GLB2, EMILIN3, BAG3, ADCY1, CDC27, SLC16A9, CPXM2, WDR19, C1orf21, RNF149, ARFGEF3, SNRPD2, DIABLO,
TTC14, RNF141, ADAM10, OAT, PM20D1, CD83, A0A5G2RBJ3_PIG, ABCB10, USP8, OLFML3, DLGAP4, ZHX1, AOPEP, OGFRL1, PTGER3, RNF167, DAB2IP, NDUFA3, AP2A1, CLIP1, SPECC1L, BAZ1A, ssc-miR-296-5p, CPED1, ATP23,
CYRIB, ZFYVE26, GABBR1, PLEKHA5, ARHGEF17, STK25, PELI2, FOXO4, PDAP1, MCFD2, HACE1, PON2, TBC1D8B, GNB5, TRAPPC8, ALG8, MBTPS2, MYBL2, ACTR1B, SMG6, NUP98, MAP3K20, TPP2, DPT, PHF11,
MYEF2, LRPPRC, TPPP3, SLC16A5, TEX261, MRPL49, GOLIM4, RPP38, RBL1, GPC3, TSPAN11, NUP85, AAGAB, ARIH2, DTD1, ACO1, KIF16B, WDR70, SLC71A1, BCL9, C1orf74, IPO9, WNT7A, RNF144A, LOC100525350,
HBS1L, ASB7, PANK1, DEDD, MIR181A-1, DDX10, HS6ST1, GAPVD1, ASAP2, UBXN1, NOL4L, OXSR1, WWC1, DUSP5, ARRB1, CDC42EP4, LOC100521688, COL18A1, NCAPG2, ECH1, TRMT112, MRPS2, INPP5J, PITX3, AMT,
SRSF6, MIR204, FH, ARSA, MAPKAPK2, RBSN, PLXNB1, COX5A, WAPL, HDAC7, AGO1, BACH1, LOC100524144, NFKBIA, FOXN4, RASGEF1B, ACADSB, PAQR3, GAS7, ZNF827, COQ5, ILDR1, GLRX5, WDR48, SYN2,
SNTB2, TEP1, MYLK, SYT1, RHOB, MAP3K9, FNDC3A, ERBB3, LZTS2, FCER1G, MIR195, ZFP14, SETDB2, SYNGAP1, MBIP, TFAP2C, TRIM39, CDC42BPA, MIR383, RPS25, POLR3K, KDELR1, MARK4, POLR2A, SERPINE1,
NIPAL3, ATP7A, CIZ1, MFAP3L, CABIN1, PARP4, IKZF3, GPHN, TMEM98, SFRP1, PTPN9, SARAF, PRICKLE2, ANKRD34C, POM121C, ZFHX4, SSTR5, SSB, MIF, SESN1, KAT14, PRDM4, HSDL1, LOC100524016, NOP10,
TUBB2B, AGPAT3, OSBPL3, RELCH, EXOC6B, MAP4K4, TYSND1, MDC1, GAK, RGPD4, A0A287B6P1_PIG, ERMP1, SLC25A37, RRBP1, MIER3, NOVA1, DENND5A, SMYD1, LRRN4, PTPRK, DLL1, ASPH, DLST, DUOX1, C4A,
CRNN, FBXO42, KCNC2, CHURC1, VKORC1L1, DAG1, EXOSC9, OSTC, CLUH, ZDHHC3, CNPY2, TMEM260, NECTIN4, XPR1, E2F4, COPS5, MYCBP2, PGAP1, CLCN6, CMBL, MOB1B, UTP23, DNAJB5, CC2D2A, MAPKAPK5,
TTC13, CDK19, GABARAPL2, MCM2, HNRNPAB, CCT7, SCML1, SMIM15, STRA6, AGK, RSC1A1, LOC100518170, TCN2, TSLIG3A, SLC30A7, CD1D, HABP4, ELF3, FHDC1, OTX2, PEX11A, CADM2, TRAF3IP2, GORASP2, RASAL2,
CDKN2A, WNT10B, NKD1, ABI2, IFT46, PFN1, TRA2B, ETFDH, ALMS1, A0A5G2QE41_PIG, HYCC2, NME1, SULT4A1, TUT7, C2CD5, PRKN, FBXO11, BCL2L13, DECR1, JAM2, RTL1, ANKRD46, HECTD1, APH1B, TEK,
PROM2, ARG2, VIRMA, CDK9, P4HA1, TMEM135, NIPBL, DHTKD1, INHA, PPP1R7, DIAPH2, PLSCR4, LANCL1, MIOS, TADA1, IQSEC1, PPP2R2A, CDKL5, BCAT1, FARP1, SLC45A2, RHNO1, EHD1, SPG7, SEC23IP,
GOT1, SLIRP, LZTR1, PRPS1, NR1D1, RNF26, ASTE1, PSMD8, SLC6A17, DGUOK, CHN1, UHMK1, SCPEP1, ATIC, ZNF518B, CYP27A1, PTPRD, S100A4, USPL1, LOC102166678, RB1, NUP133, COPS4, LHPP, PPP1R12C
